Gene list: PMC11328671-jitc-12-4-s003.pdf-444-ZNF316_ZNF316
Species: Homo sapiens
Database: Harmonizome dataset Rummagene Transcription Factor Associations 2026
Study: PMC11328671
Set type: transcription factor
Association: gene-transcription factor associations from automated text-mining of biomedical literature
Measurement: association by text-mining

Genes (46):
NOAZFP ZNF317 ZNF318 ZNF319 ZNF32 ZNF320 ZNF322 ZNF324 ZNF324B ZNF326 ZNF329 ZNF331 ZNF333 ZNF334 ZNF335 ZNF337 ZNF33A ZNF33B ZNF34 ZNF341 ZNF343 ZNF345 ZNF346 ZNF347 ZNF35
ZNF350 ZNF354A ZNF354B ZNF354C ZNF358 ZNF362 ZNF365 ZNF366 ZNF367 ZNF37A ZNF382 ZNF383 ZNF384 ZNF385A ZNF385B ZNF385C ZNF385D ZNF391 ZNF394 ZNF395 ZNF396
